# GOBP_SPERMIDINE_TRANSPORT

Organism: Homo sapiens
Source: MSigDB 2026.2.Hs, GO biological process

spermidine transport

Members (6):
- SLC18B1 (solute carrier family 18 member B1)
- SLC22A1 (solute carrier family 22 member 1)
- SLC22A16 (solute carrier family 22 member 16)
- SLC22A2 (solute carrier family 22 member 2)
- SLC22A3 (solute carrier family 22 member 3)
- SLC45A4 (solute carrier family 45 member 4)

Exact source: GO:0015848
